# Blood Platelet Disorders

Organism: Homo sapiens
Source: Enrichr library DisGeNET
Set type: genes associated with a disease
Resource: https://www.disgenet.org

Genes (36):
- ACHE (acetylcholinesterase (Yt blood group))
- BCHE (butyrylcholinesterase)
- CD34 (CD34 molecule)
- CD36 (CD36 molecule (CD36 blood group))
- CEBPA (CCAAT enhancer binding protein alpha)
- CYCS (cytochrome c, somatic)
- EGF (epidermal growth factor)
- ELANE (elastase, neutrophil expressed)
- FERMT3 (FERM domain containing kindlin 3)
- FLI1 (Fli-1 proto-oncogene, ETS transcription factor)
- GATA1 (GATA binding protein 1)
- GATA2 (GATA binding protein 2)
- GP1BB (glycoprotein Ib platelet subunit beta)
- GP5 (glycoprotein V platelet)
- GP9 (glycoprotein IX platelet)
- HOXD13 (homeobox D13)
- ITGB3 (integrin subunit beta 3)
- MMRN1 (multimerin 1)
- MPL (MPL proto-oncogene, thrombopoietin receptor)
- MYH10 (myosin heavy chain 10)
- MYH9 (myosin heavy chain 9)
- NBEAL2 (neurobeachin like 2)
- NR4A3 (nuclear receptor subfamily 4 group A member 3)
- PF4 (platelet factor 4)
- PLA2G4A (phospholipase A2 group IVA)
- PRB2 (proline rich protein BstNI subfamily 2)
- PRKACG (protein kinase cAMP-activated catalytic subunit gamma)
- RASGRP1 (RAS guanyl releasing protein 1)
- RASGRP2 (RAS guanyl releasing protein 2)
- RUNX1 (RUNX family transcription factor 1)
- SPRR2A (small proline rich protein 2A)
- TBXA2R (thromboxane A2 receptor)
- TET2 (tet methylcytosine dioxygenase 2)
- THBD (thrombomodulin)
- VWF (von Willebrand factor)
- WAS (WASP actin nucleation promoting factor)
